Organism: Caenorhabditis elegans
Source: Gene Ontology annotations
Aspect: biological process
Evidence codes: IBA biological aspect of ancestor

Genes annotated directly (1):
- ret-1 (Reticulon-like protein): involved in, IBA

GO term: endoplasmic reticulum tubular network membrane organization
A process that is carried out at the cellular level which results in the assembly, arrangement of constituent parts, or disassembly of the endoplasmic reticulum (ER) tubular network membrane.
Identifier: GO:1990809
Parent terms: is a endoplasmic reticulum tubular network organization; is a endoplasmic reticulum membrane organization
